Transcription factor: mes-2 (Histone-lysine N-methyltransferase mes-2)
Species: Caenorhabditis elegans
Database: TFLink, small- and large-scale evidence

Targets (2415):
ubc-6, frm-2, pigm-1, unc-18, srm-3, npp-25, spp-3, hda-1, ppm-1.G, smc-3, trap-3, dhs-2, ippk-1, maa-1, pvf-1, srp-7, mix-1, sys-1, cyn-1, gpr-2, unc-112, hrg-1, ints-2, pqn-39, ppk-1,
asb-2, mocs-1, tomm-20, dnj-13, cpf-2, nhx-5, shc-1, cyn-8, prp-19, wrm-1, trpp-9, git-1, par-1, fau-1, rpl-13, copd-1, rab-39, jmjd-4, sws-1, hrpk-1, pen-2, dpm-3, vps-35, nhr-104, rbc-1,
hmbx-1, alx-1, mrps-31, rpl-37A, prp-31, tag-340, drr-2, aco-2, unc-36, hmg-11, rfc-4, rpb-3, csn-5, sru-48, cnk-1, lin-28, spe-6, cul-2, arx-7, npp-5, rtfo-1, wrb-1, ppgn-1, usp-46, cdt-1,
ekl-4, hid-1, prmt-1, pde-2, polk-1, mes-6, ego-2, phf-15, snpc-1.1, pck-2, abu-13, ife-3, skr-1, duo-3, nbet-1, apg-1, dohh-1, algn-14, viln-1, fncm-1, scc-2, rpt-5, pab-1, wdr-12, ufd-2,
C51G7.5, dpy-26, hlh-11, ced-9, dnj-23, nra-2, pigx-1, erfa-3, eef-2, fubl-3, lpd-9, imb-3, sri-17, rps-7, pbs-3, npp-3, vha-19, mca-2, lec-4, mrpl-12, col-13, tsp-17, ani-3, gst-7, hpo-10,
lep-2, rme-8, him-17, farl-11, hmgr-1, rad-8, set-4, npa-1, athp-1, fic-1, cdc-73, sdha-1, dhhc-4, hpo-8, htz-1, xbx-9, cit-1.1, hum-8, spc-1, pisy-1, mrp-3, cfim-1, ints-6, rars-1, unc-59,
mfap-1, dpy-23, fbxc-33, nhr-47, asic-2, vps-51, cct-7, daf-14, abce-1, alg-1, mcm-10, bra-2, ufd-3, ubxn-6, rpl-15, phip-1, let-92, mett-10, zhit-3, ifo-1, elpc-2, pole-4, ergi-3, hpr-9, nkat-3,
klp-16, rsp-6, elt-2, pqn-70, alg-5, pid-3, pinn-1, aspm-1, xnd-1, tbc-14, cor-1, pas-6, tut-2, btf-1, rde-2, ncs-2, tmbi-4, teg-1, csa-1, dpy-30, lin-9, phf-10, cdc-48.2, rpl-19, mig-21,
rps-28, gly-9, suds-3, itsn-1, ugt-19, pqn-87, ceh-39, dhs-25, taf-7.2, fkb-7, mrpl-15, egl-10, ztf-7, cmt-1, kup-1, gfm-1, glo-4, igdb-1, din-1, lid-1, bub-3, mics-1, nuo-1, selt-1.1, drap-1,
sar-1, dnj-22, mrpl-40, rsu-1, ztf-17, myrf-1, ech-2, cdkr-3, npp-11, cec-3, cox-6A, rheb-1, rpap-2, cox-5B, let-711, usp-33, cox-14, lin-66, ifg-1, natc-1, egl-30, tbc-11, cpi-2, tads-1, nhr-177,
pqn-80, hmg-20, mans-1, fbxa-76, gpap-1, erm-1, pbs-1, cpsf-1, pdi-1, vab-10, slc-30A9, gly-7, nmad-1, tac-1, rbbp-5, mat-1, rsp-8, mek-1, dut-1, rbm-12, mcp-1, zipt-9, let-526, rpn-11, dnj-1,
rpn-2, sre-1, cic-1, sptf-2, snf-10, gsr-1, ddb-1, ceh-2, pcm-1, isp-1, eif-3.J, hpo-12, pcp-1, Y54G9A.7, abcf-2, pbs-4, gskl-2, SRP54, fbxa-77, nfx-1, fbxb-88, wee-1.3, plc-4, wht-3, taf-6.2,
pept-1, snr-7, stam-1, cdk-9, hsp-16.2, wdr-46, ceh-93, rpl-23, rme-6, sec-31, rps-15, rpa-1, mce-1, mrp-2, fbxa-141, srh-16, nas-10, algn-11, lnkn-1, dhs-21, spas-1, nhr-180, rps-23, tkt-1, piit-1,
mcrs-1, nud-1, daf-19, mff-2, atp-2, cdr-6, gpb-2, sor-3, moa-2, vha-12, hpo-9, srpa-68, mes-3, rsp-3, snf-6, brd-1, sgt-1, ntl-11, cyc-1, rga-4, cogc-4, acdh-11, wwp-1, lsy-2, mdt-19,
cdc-5L, nhr-119, polq-1, spd-1, nhr-66, rad-54.L2, xrep-4, cars-1, rpt-2, rsa-2, sec-12, lin-46, sas-5, rbg-2, cfim-2, otub-2, snr-1, maph-1.1, rbr-2, daf-10, spp-13, mab-20, mdf-1, spt-16, aman-2,
rps-4, act-1, iscu-1, prx-1, lst-6, tent-5, lin-36, dnj-14, taf-11.3, txdc-9, mmcm-1, cogc-3, gmps-1, abhd-3.2, teg-4, mec-10, clpp-1, chch-3, mrg-1, sas-6, cdc-48.1, rpb-8, rsp-7, lpd-6, memb-1,
gpa-9, gst-30, nprt-1, lec-11, hsp-3, epg-9, twk-21, pik-1, popl-7, aakb-1, obr-4, sms-2, aakb-2, rgr-1, frpr-14, lgl-1, snr-3, mob-3, rpl-23A.2, ppk-2, lin-52, nhl-2, algn-5, rpl-30, xpo-3,
imp-2, rps-11, mcm-5, dcap-1, add-2, mtm-5, rps-12, cyn-12, affl-2, ceclc-5, tasp-1, enu-3.3, vps-28, rfp-1, fubl-2, dscc-1, rnp-5, phf-14, wdr-20, sti-1, nhr-85, arp-11, nefr-1, ent-1, hst-2,
eel-1, swsn-1, pro-3, ima-2, aptf-2, scyl-1, apm-1, sucl-1, prp-21, tag-294, nubp-1, atf-6, unc-108, cpsf-4, pid-4, orc-4, pdhk-2, pph-4.1, pdi-6, idhb-1, sut-1, spat-1, mrps-16, tyr-3, lin-25,
rpn-7, acdh-9, bath-46, tlf-1, cyy-1, ucr-2.2, zip-11, znf-207, xdh-1, tag-123, fbxa-67, rpn-8, tufm-1, rpa-2, mam-2, arrd-19, phf-34, aex-1, dao-5, gmn-1, nhr-48, vha-14, ric-7, aly-2, tbc-3,
puf-12, atp-4, mdt-1.2, aps-2, uso-1, spd-5, nfya-1, apa-2, mdf-2, rpn-9, pfd-1, mre-11, gst-33, lev-9, cdc-7, ric-19, mrpl-16, hgo-1, mask-1, ect-2, lin-45, row-1, aqp-9, irg-2, cnb-1,
tag-124, ain-1, daf-31, arf-5, drp-1, ruvb-1, miro-1, spd-2, tir-1, prpf-4, sma-3, npp-12, cutl-23, sna-2, rps-27A, gbas-1, rps-6, taf-3, atg9, rmh-2, rps-3, rps-21, rme-1, nol-10, hxk-3,
mppb-1, nspa-9, zipt-1, rpl-12, rpl-24, supr-1, cyk-4, clp-2, fce-2, akir-1, frm-10, tipn-1, cyk-7, hrpu-2, cul-4, let-754, rcor-1, spe-39, hsp-60, kvs-3, sftd-3, ethe-1, pas-5, hda-6, hecd-1,
bag-1, eor-2, cpt-2, mdt-18, smg-2, eri-3, rbm-7, rps-25, fbxc-54, nhr-79, rpt-1, hrpa-1, attf-2, mrps-18C, pdr-1, srd-44, nono-1, scm-1, pph-4.2, dif-1, nhr-131, lsm-4, exos-3, nhr-80, klp-11,
dyf-3, rpb-10, manf-1, pig-1, ufc-1, mab-3, fbxa-3, nhr-56, dab-1, rpb-9, crn-7, akap-17A, sax-2, nol-16, ift-43, ajm-1, hsb-1, tomm-40, vha-15, thoc-7, gcl-1, gad-1, eif-2Bdelta, adr-1, xpf-1,
rpoa-2, mrpl-47, xpa-1, sorf-1, gly-12, gut-2, fbxa-221, gsa-1, chc-1, ets-4, nhr-183, rfc-1, gbf-1, rde-1, puf-9, mob-2, plrg-1, bckd-1A, ccf-1, bath-43, sir-2.1, set-1, tmem-107, tag-51, set-2,
ift-81, ttr-37, mrps-34, rbg-1, rsp-2, rrp-1, mrps-18A, pus-1, eef-1B.2, clu-1, cfap-36, iff-2, ufbp-1, paa-1, ymel-1, slc-25A42, cyp-43A1, arp-1, ima-3, glt-3, egg-5, frg-1, ppk-3, wdfy-2, ndc-80,
rpb-6, cpz-2, sec-16A.2, mau-2, dnj-29, jmjd-1.2, emc-6, sop-2, col-63, praf-3, mrps-35, hel-1, lin-3, mrpl-18, pif-1, trap-4, eif-2Bgamma, ints-11, vps-32.1, sup-17, tag-30, rnr-1, eef-1G, mpdu-1, ilkp-1,
his-4, mrps-15, mbk-1, cap-2, nhr-154, fkb-6, larp-1, stl-1, tiar-1, unc-26, rpa-4, dbt-1, ztf-9, abi-1, dnc-3, pdi-3, fem-1, utx-1, rps-13, cope-1, maea-1, zoo-1, apr-1, hinf-1, rpl-8,
zen-4, cdc-6, nhr-64, ave-1, skr-18, slc-36.4, plk-1, tgn-38, clec-53, rab-6.2, rpt-3, rpn-1, cyc-2.1, rpl-21, sod-1, nhr-65, acs-11, klc-1, evl-14, cct-4, hrpl-1, npp-24, nra-3, vbh-1, mek-5,
plp-2, let-607, skn-1, nhr-206, bath-36, dpff-1, nape-1, cyp-13A2, rpl-18A, epg-8, exos-4.1, sftb-1, col-93, cids-1, rsd-2, pdp-1, tag-267, glit-1, kat-1, fbxa-90, npp-18, saeg-2, cash-1, lpd-7, mdt-26,
ify-1, emre-1, ostd-1, snpc-4, vab-19, ctr-9, bre-4, arv-1, rpl-17, smgl-2, hphd-1, elpc-1, hgrs-1, tag-131, pqn-41, cnep-1, ints-1, uba-5, dpyd-1, exos-2, acy-1, lact-9, malt-1, wdr-5.3, chn-1,
rsy-1, sqst-2, cnnm-2, hmgs-1, gei-4, rrsr-1, cox-7C, fcd-2, knl-2, bath-25, ivd-1, snap-1, gst-27, spds-1, daf-22, cdk-8, clec-57, mrps-21, atg-3, set-16, nhr-92, nstp-6, pqn-68, isy-1, aex-4,
cdc-42, abcf-3, zyg-8, smo-1, mis-12, mai-2, klp-20, efl-1, lmd-2, ins-39, seip-1, fipp-1, swd-2.2, sel-10, oga-1, exo-1, hxk-2, lir-3, rsr-2, gras-1, sams-3, eef-1A.1, usp-48, rab-1, rpac-19,
clp-4, eas-1, saps-1, algn-10, gss-1, hsp-16.41, thoc-3, igdb-2, atm-1, cJTB-like, ceh-83, mtch-1, rbx-1, rbm-42, rpl-32, pan-1, mrpl-17, rbm-39, bud-31, acl-3, timm-23, vha-8, gei-8, cox-10, prcc-1,
unc-14, cox-16, dcn-1, pqn-20, lin-5, col-8, mrpl-1, bath-40, arf-6, nhr-207, vps-20, hsp-1, mig-38, ekl-6, dhs-11, islo-1, mtcu-2, mes-4, eif-1.A, daf-18, duxl-1, mrps-10, chst-1, uev-1, rha-1,
gna-1, hcp-1, pals-31, ubc-9, grp-1, gtf-2H3, ccar-1, rpl-5, phb-1, cap-1, bre-5, fat-6, sqv-6, lcmt-1, larp-5, sod-2, ccnk-1, inf-1, dhhc-7, cdk-4, nhr-255, daf-3, sec-15, akt-2, rgs-5,
eif-3.E, tdp-1, prx-19, tsn-1, lron-10, abhd-5.1, misc-1, hpo-29, nsun-5, pat-4, eif-2gamma, ruvb-2, mrps-28, let-716, unc-33, rsp-1, rpl-36, cla-1, gpa-1, umps-1, chs-1, gpc-2, cul-3, acdh-13, jun-1,
eif-3.C, unc-50, W01C8.5, nhr-95, rbc-2, eif-3.H, syp-2, nduf-7, daf-15, mpst-1, mib-1, ugtp-1, mys-1, bcl-7, anmt-1, mcm-2, ant-1.1, trr-1, rbmx-2, emr-1, rbm-3.2, ints-5, yif-1, hst-1, abcf-1,
rpl-7, hpr-17, dlat-1, pix-1, rpl-26, ugt-49, fib-1, kars-1, pbrm-1, coh-3, nhr-68, mig-5, tcab-1, wdr-5.1, dxbp-1, ttx-7, mlcd-1, cct-1, acs-19, snr-6, serp-1.2, bmy-1, snpc-3.4, cyn-15, vha-10,
ras-2, let-413, gly-13, pry-1, npp-6, npp-2, sars-2, urm-1, nhr-8, cdk-2, baf-1, mrpl-44, nhr-32, tmed-10, mrpl-9, glp-4, rnh-2, lgc-52, rpl-11.1, vig-1, ltah-1.2, dcp-66, pbs-7, top-2, pals-22,
srbc-38, mcm-6, ccm-3, skr-16, sel-1, smgl-1, skr-19, unc-94, lipl-7, dis-3, sop-3, rps-17, icp-1, ent-6, swt-4, ung-1, ekl-5, kle-2, gei-14, mog-5, pfd-6, cebp-2, dnj-28, clsp-1, flp-23,
ubc-19, fbxb-85, epg-7, dhhc-14, gtbp-1, mrs-2, coel-1, lsy-12, ubc-3, rpb-4, dnj-11, paqr-1, fubl-1, xbp-1, uri-1, mrpl-23, dhs-28, spcs-2, snr-2, bli-6, dyci-1, gex-2, rde-3, haf-6, spat-2,
mrpl-36, asd-1, aps-3, rpt-6, copa-1, dog-1, srh-269, rae-1, romo-1, chup-1, ubq-2, srh-89, jmjc-1, eif-2Bbeta, enpl-1, nmgp-1, rpoa-12, eri-12, msra-1, fkb-1, rpl-14, drh-1, egl-27, arle-14, gon-14,
vps-60, hex-3, ehbp-1, eif-2D, tcer-1, npp-19, vps-50, pcaf-1, nhr-69, nol-56, crml-1, srf-3, wve-1, arrd-22, wdfy-3, alh-9, mcm-7, lmp-1, cebp-1, gcy-28, cku-80, gbb-2, asg-1, ubxn-1, samt-1,
ltd-1, pcn-1, sam-4, hut-1, figl-1, tbc-1, nrde-2, enu-3.1, nxf-1, ucr-2.1, ceh-21, col-2, panl-3, rpb-11, ntl-4, apb-1, lin-14, nhr-178, cox-6B, evl-18, rpl-41.2, mom-4, sut-2, hmg-12, mafr-1,
ubr-4, cup-14, tag-72, simr-1, pkd-2, sqv-3, lim-8, hach-1, mrpl-28, tsp-12, pals-27, bath-39, cysl-3, tag-325, icd-2, usip-1, ran-1, nucb-1, abl-1, ech-5, pifk-1B, mrps-9, erd-2.2, gcy-35, pqn-53,
sqv-1, rps-5, spo-11, kbp-4, knl-3, sbt-1, mtm-1, aars-1, cox-4, lin-61, nyn-2, calu-2, rfth-1, haf-2, rpn-12, scc-1, npp-20, nol-58, gkow-1, jkk-1, cup-5, ssup-72, dlat-2, hat-1, pars-2,
nfi-1, cyp-33A1, allo-1, abtm-1, rocf-1, tbg-1, gtsf-1, npp-15, exc-15, ztf-18, hcp-6, sym-3, imb-1, twk-10, ooc-3, srr-10, com-1, cdl-1, spr-1, ssb-1, pola-1, zyg-1, ppfr-2, hrpf-1, math-33,
ints-8, spr-2, flap-1, tag-273, rgs-1, znf-598, cpf-1, lntl-1, alh-1, unc-40, vps-33.1, abhd-12, ife-4, cpg-1, ocrl-1, vps-39, swsn-4, arx-4, psf-2, micu-1, dhs-1, cdap-2, ckb-4, nhr-256, erp-44.1,
sec-61.A, hint-3, ger-1, ccz-1, atg-16.1, kgb-1, ubr-5, sqd-1, alh-6, coq-3, rpl-39, smc-5, nhr-237, snf-7, srz-58, lido-7, zipt-11, str-253, sftb-2, abhd-11.2, tap-1, ada-2, cest-5.1, usp-3, mif-1,
dpy-27, alfa-1, impt-1, pkc-3, exoc-7, par-5, sid-3, taf-11.1, srh-2, copb-2, yars-2, stip-1, pdhb-1, pha-4, vps-18, lmn-1, rsr-1, ctns-1, ddp-1, dsh-2, lmtr-3, let-504, rpt-4, gon-4, nhr-112,
pptr-2, npp-8, btbd-10, rec-1, bath-42, rfl-1, ari-1.4, imp-1, unc-85, sas-7, srd-4, eat-16, rpb-7, atp-3, sdc-3, lbp-4, col-38, coa-5, mbf-1, timm-17B.1, mrps-23, met-1, cec-5, lem-4, syf-1,
lin-35, C51G7.1, orai-1, jmjd-2, rft-2, rad-54.L, mrpl-55, fntb-1, xbx-6, pas-3, toe-1, osgl-1, ech-4, tbck-1, fbxa-128, nstp-2, gid-8, lin-7, san-1, mekk-3, cgp-1, ska-3, ints-4, mans-3, him-19,
cyn-4, madf-11, tin-9.2, rrf-3, mig-22, pms-2, ztf-27, sars-1, crn-4, usp-14, tofu-1, arr-1, sri-5, nduf-6, orc-5, hrpu-1, atx-2, tomm-7, metr-1, nipa-1, blos-8, serp-1.1, symk-1, tofu-6, rga-1,
trpp-10, fem-2, tbb-1, apm-3, mec-6, clh-5, crh-1, lis-1, aha-1, pnn-1, dagl-2, npp-10, cct-8, fan-1, mtm-9, ril-2, ani-1, gex-3, tag-266, did-2, ran-5, his-1, cdk-5, lex-1, mboa-7,
ugt-2, cri-3, rund-1, fli-1, eor-1, sax-1, aak-2, qars-1, tag-96, gtf-2E2, tmed-3, alg-2, ifet-1, atg-13, rsl-24D1, ehs-1, tiar-2, crt-1, ddx-15, dnj-19, acox-3, Y74C10AM.1, sco-1, tos-1, fars-1,
egl-9, hpo-34, cul-5, vps-52, mpz-3, zip-1, dsl-6, fbp-1, let-858, nipi-3, dnsn-1, cdc-14, cyld-1, gst-42, nbs-1, cgh-1, ctf-4, ceh-74, har-1, nhr-13, arx-2, glr-6, tsfm-1, lars-1, nola-3,
sel-5, ceh-38, F45E12.5, zip-9, skih-2, emb-1, plp-1, cyn-11, lmd-1, epc-1, pqn-67, smcr-8, dhhc-1, ulp-2, rga-8, cyk-3, ivph-3, rbg-3, lmd-3, ugt-40, npp-13, idha-1, zhit-1, czw-1, act-3,
unc-61, mak-2, mrps-12, rga-2, pafo-1, hip-1, vha-4, rps-27, ccdc-47, rad-50, klp-19, aqp-10, nrd-1, tra-4, unc-69, eaf-1, metl-9, ndx-6, tin-13, angl-1, unc-78, sip-1, sec-24.1, hsp-90, fahd-1,
rpc-1, pas-1, mccc-1, cct-2, enu-3.5, dlst-1, unc-45, zip-3, smg-8, his-41, spt-5, mif-4, lnp-1, dli-1, nxt-1, mdh-2, cdgs-1, hcp-3, atg-18, ptrn-1, tag-322, taf-8, rpl-38, mrpl-19, cytb-5.1,
sph-1, flcn-1, cdk-11.1, ragc-1, nurf-1, pap-1, idhg-1, nifk-1, pqn-71, epn-1, nhr-228, usp-39, rab-8, prom-1, mrpl-32, cdk-7, air-1, pigb-1, trap-2, scc-3, rde-4, rnf-1, nst-1, ptp-2, ufm-1,
smcl-1, pmp-3, nhr-291, ima-1, num-1, rpn-3, pri-1, eef-1B.1, apx-1, nuaf-1, ceh-43, pld-1, vps-15, riok-1, sir-2.2, rpoa-1, rib-2, eif-3.G, vha-1, mrpl-49, rps-10, hrpf-2, rpia-1, vnut-1, coa-4,
marc-6, cyn-7, spg-7, ire-1, slc-30A5, gen-1, dcap-2, npp-21, emb-4, acs-21, atad-3, metl-1, rme-4, try-3, twk-13, bir-1, aakg-5, fust-1, eif-1, mtm-3, rom-4, tag-77, mog-3, hira-1, dad-1,
ept-1, mrps-7, fkh-7, rbm-3.1, pabp-2, nath-10, let-99, gfat-1, eif-3.I, sms-3, hda-11, tbc-20, zfp-2, ife-2, mpst-3, nop-1, elb-1, nhr-142, sur-5, ddx-17, chat-1, nog-1, fbxa-190, exoc-8, atgl-1,
tag-342, egrh-2, cyp-14A4, pcf-11, gcn-2, pfd-3, lbp-3, rpl-35A, nstp-10, ptr-14, try-5, atg-16.2, tre-1, kcc-2, nduf-9, trxr-1, mog-1, mboa-2, nduf-2.2, stt-3, cyb-1, pde-12, gas-1, fbxa-4, gcy-33,
cee-1, mrps-18B, smn-1, agl-1, rplp-0, nhr-122, sna-1, fat-3, rab-14, gakh-1, nuo-2, rabn-5, toc-1, lig-1, smc-4, cec-7, enri-1, mev-1, lem-2, gly-5, nhl-3, pat-6, ddx-19, dnj-12, cdk-11.2,
cit-1.2, rps-26, clec-104, chil-24, lron-3, coa-3, snu-66, tag-280, gob-1, tfg-1, rbd-1, mrpl-11, rpl-28, spk-1, wdr-60, dnc-2, rgef-1, polh-1, rpl-9, atfs-1, bath-38, cept-2, krr-1, lst-5, ttll-4,
ifc-2, crp-1, mop-25.1, hcf-1, tftc-1, aps-1, sec-16A.1, let-630, ppfr-1, rab-7, coq-5, znfx-1, epg-4, kel-3, dyn-1, fmo-5, kdin-1, tufm-2, set-3, pmk-3, hrpr-1, slc-25A32, nasp-1, gap-3, sly-1,
rde-8, ncbp-1, uba-2, tmem-131, prp-8, blmp-1, ftn-1, lgg-2, tag-281, lsm-1, plc-2, capg-2, rpl-6, vps-2, mppa-1, klp-7, ntl-3, nspc-17, nep-26, perm-3, cpsf-2, aip-1, vha-16, nasp-2, chd-7,
dph-2, abhd-5.2, nsun-1, dnj-25, nap-1, tpp-2, ivns-1, rpl-22, amph-1, cyp-33C7, ubql-1, mma-1, rpl-10a, rnf-121, pole-1, sec-61.G, hyls-1, ztf-3, ppm-1.H, sas-4, atgp-1, myrf-2, orc-1, ttc-7, paf-2,
dpl-1, pis-1, strm-1, rack-1, kbp-5, ucr-1, mtx-1, wdr-23, arx-6, cox-6C, arrd-18, brc-1, spcs-3, nhr-135, eif-2beta, vps-4, dnj-20, ztf-23, dvc-1, nlp-4, set-21, ssl-1, pes-9, sec-8, klp-18,
ceh-88, rsp-5, dcaf-1, snx-13, pbs-6, disl-2, ssna-1, rpl-34, tmed-1, dus-2, nsf-1, snr-4, dlc-1, vps-33.2, clec-150, immt-1, cel-1, cec-1, cav-2, unc-115, gfi-3, spn-4, natb-1, mtss-1, nra-4,
dnj-8, sdc-1, madf-10, mlc-5, ash-2, epg-6, rbm-25, ints-3, mbtr-1, inx-12, acaa-2, chin-1, aars-2, glb-5, pqn-21, mrt-2, npp-22, wago-4, atp-5, sin-3, fbxa-64, ipla-6, sek-3, strl-1, patr-1,
clec-78, bmk-1, mrpl-37, mars-1, tub-2, smc-6, adm-4, grld-1, imb-2, sld-2, piga-1, rpb-12, cdk-12, acl-2, trm-1, taf-4, egl-3, vps-24, ile-2, cey-4, igcm-3, lin-23, rpl-18, eea-1, sur-7,
cogc-2, lsy-13, clic-1, tax-6, kbp-3, efr-3, hil-3, rpl-11.2, sur-2, rde-10, hmg-6, cye-1, ahsa-1, air-2, rps-29, tag-335, thoc-5, ham-3, fbxc-44, kin-3, gmeb-1, mdt-8, daf-1, nos-3, rps-24,
npp-7, mef-2, clec-126, ahcy-1, gei-6, nex-1, csb-1, calf-1, cogc-8, rpn-13, vps-25, mys-4, copg-1, lin-15B, oxy-5, trpp-6, hsp-6, asg-2, sdc-2, act-4, stau-1, ntl-2.1, hpo-40, tag-321, lig-4,
app-1, rpl-36A, bir-2, him-10, sym-4, lin-59, sel-9, rpl-35, unc-23, spe-46, fcho-1, ostf-4, rpl-3, dao-4, col-72, cuc-1, exos-9, acin-1, knl-1, hmg-4, pch-2, sma-2, fld-1, isw-1, wdr-5.2,
ast-1, mei-1, ckb-1, pnk-1, CelDi5, apd-3, mrps-24, ltah-1.1, mpz-5, vhl-1, plpp-1.3, ribo-1, pop-1, elks-1, fitm-2, pbs-2, ccr-4, jhdm-1, mus-101, let-391, rps-2, cpn-3, mrpl-34, dnc-4, cpz-1,
gsp-2, ned-8, ric-3, sec-22, orc-3, icd-1, ints-9, pir-1, rpl-10L, chaf-1, acdh-3, npp-9, ikke-1, set-26, madf-2, shpk-1, pqn-59, dot-1.1, aex-3, lgg-3, tost-1, lin-54, sec-23, ndx-7, pcmd-1,
gpx-5, cogc-6, eif-6, lipl-5, mel-46, nstp-8, fbxa-218, rab-18, ceh-92, zipt-7.2, tpra-1, ril-1, pcca-1, chmp-7, ceh-100, mmab-1, ubxn-4, ari-2, arx-3, nfyc-1, swsn-3, sup-46, cyn-3, phm-2, capg-1,
calu-1, sql-1, ztf-13, mesp-1, hmg-1.1, fbxa-11, gcc-1, rbx-2, pgam-5, aldo-1, psf-1, his-48, rps-9, rpn-6.1, let-70, egl-45, dlk-1, dnj-10, rpb-5, pro-1, uaf-2, syx-5, erh-1, pash-1, rpn-5,
sec-61.B, ska-1, rnp-2, stc-1, pqn-51, ran-4, Y73E7A.6, mrps-6, mut-16, mom-1, atp-1, rad-51, ppm-1.A, mrpl-35, hsp-110, acl-1, tsp-21, vpr-1, epg-5, trm-2A, mdt-22, smg-1, nhr-86, emc-1, mnk-1,
nhr-78, fzy-1, rps-15A, hpo-18, lgg-1, spdl-1, ceh-20, dnj-5, anc-1, ppm-1.D, his-3, pes-5, vrk-1, tbcd-1, pas-7, mvk-1, nmt-1, haf-3, pot-1, cisd-3.1, tps-2, gcn-1, wapl-1, fipr-17, soc-2,
cdf-1, ipla-2, atg-9, snpn-1, cul-1, iglr-2, col-185, tba-2, rsf-1, zyg-9, bub-1, lpd-2, unc-37, ekl-1, mes-2, ubc-7, calm-1, mrps-17, rps-14, spe-48, csn-1, hpo-35, ctf-8, mif-3, dna-2,
wah-1, alh-8, eri-5, kin-10, bet-2, mdt-6, pfd-5, maph-1.3, mrpl-38, rtcb-1, lin-53, syf-2, apy-1, vars-1, phb-2, metl-2, dhc-1, mcm-3, rps-19, dhhc-10, exos-7, nhr-101, sdhd-1, srx-36, kel-1,
sup-35, icap-1, zfp-1, nhr-121, cct-6, erfa-1, cyn-10, rfc-2, rpi-2, zfp-3, lit-1, suca-1, ugt-61, emb-5, chk-1, spr-3, aly-3, marb-1, elpc-4, fum-1, ttc-4, dnj-16, ears-2, his-2, prmt-9,
npp-14, lgc-11, eif-3.D, ccch-1, cls-3, smr-1, rpl-7A, csc-1, tbcb-1, dars-1, ran-3, tbc-9, egli-1, zip-4, swp-1, lin-40, copz-1, ttc-17, dhs-8, ogt-1, ets-6, ftt-2, cbp-1, sel-12, vps-37,
snx-1, tre-2, ama-1, ggtb-1, etr-1, sdz-1, pign-1, mrpl-2, rcq-5, attf-6, cas-1, mcm-4, aldo-2, set-6, rer-1, prmt-5, snu-23, ubh-4, rpl-4, mrp-5, xnp-1, sec-3, cey-2, moag-4, xpb-1,
ile-1, gpr-1, daf-41, npp-1, col-71, exos-8, agt-2, sta-1, tag-65, fars-3, pfd-4, lin-13, sart-3, hlh-30, ced-5, swsn-9, denn-4, cids-2, nhr-184, sacm-1L, eif-3.B, ostb-1, crn-1, immp-1, tom-1,
snfc-5, rbm-5, srz-97, dyf-2, amx-1, vha-9, nars-1, mrck-1, adpr-1, cox-5A, hyl-1, ubxn-2, paqr-2, cdc-37, pas-4, nhr-58, nol-6, fbxa-63, aipl-1, eif-2Bepsilon, fbxb-58, algn-13, sfxn-1.2, klp-15, jtr-1,
snr-5, cchl-1, pph-5, dld-1, scav-3, his-72, pak-2, vang-1, ldp-1, syp-3, fbxc-19, vdac-1, tyms-1, rps-20, pho-11, lgc-25, swsn-6, mcd-1, nhr-12, sds-22, utp-20, gld-3, rict-1, mrpl-45, unc-76,
pgph-2, car-1, rnp-6, sep-1, hgap-1, snx-3, cyl-1, par-2, pfs-2, ttb-1, cpg-8, taf-12, trap-1, mrpl-20, nrde-4, mag-1, fbxa-83, lsl-1, vps-45, tin-9.1, npp-16, letm-1, rps-3A, npp-23, snt-2,
aagr-2, rpsa-1, uggt-1, cisd-3.2, ifbp-1, dnpp-1, hars-1, dnj-9, lin-38, rsd-3, fbxa-13, coh-1, wdr-48, ags-3, algn-6, nhr-50, sec-5, edc-4, wip-1, ddx-23, sre-23, lpd-3, taf-10, rps-18, hgap-2,
attf-3, smu-2, mrpl-39, mut-15, prx-6, mzt-1, rbm-28, rab-11.1, arid-1, hsr-9, cwc-15, mep-1, gst-43, hmp-1, pghm-1, tim-1, stn-2, ccch-3, ubc-25, clec-50, skpt-1, tars-1, smu-1, ppfr-4, bli-4,
cct-5, thoc-2, fbxc-23, reps-1, mog-4, vha-13, dcs-1, ess-2, usp-5, bigr-1, nhr-132, cdt-2, cyp-33C6, lsd-1, ubl-5, ncap-1, cacn-1, ndk-1, mex-1, zwl-1, aka-1, rom-5, vps-26, twk-5, emb-27,
oac-14, rpl-31, lrk-1, hst-6, ubc-18, rps-8, rplp-2.2, fnta-1, rad-23, cep-1, act-2, rpl-29, ubc-12, cyp-25A4, chaf-2
